Acanthosis Nigricans
Homo sapiens, Enrichr library DisGeNET

Set type: genes associated with a disease
Resource: https://www.disgenet.org

Genes (34):
- PRMT7 (protein arginine methyltransferase 7)
- GPR101 (G protein-coupled receptor 101)
- PTEN (phosphatase and tensin homolog)
- CAVIN1 (caveolae associated protein 1)
- AGPAT2 (1-acylglycerol-3-phosphate O-acyltransferase 2)
- NTRK1 (neurotrophic receptor tyrosine kinase 1)
- FGFR2 (fibroblast growth factor receptor 2)
- KRT18 (keratin 18)
- SPINK5 (serine peptidase inhibitor Kazal type 5)
- CAV1 (caveolin 1)
- PLIN1 (perilipin 1)
- PPARG (peroxisome proliferator activated receptor gamma)
- KDR (kinase insert domain receptor)
- AKT2 (AKT serine/threonine kinase 2)
- LMNA (lamin A/C)
- BSCL2 (BSCL2 lipid droplet biogenesis associated, seipin)
- PCNA (proliferating cell nuclear antigen)
- SERPINF1 (serpin family F member 1)
- FOS (Fos proto-oncogene, AP-1 transcription factor subunit)
- CIDEC (cell death inducing DFFA like effector c)
- TBC1D4 (TBC1 domain family member 4)
- INSR (insulin receptor)
- XRCC4 (X-ray repair cross complementing 4)
- ALMS1 (ALMS1 centrosome and basal body associated protein)
- FGFR3 (fibroblast growth factor receptor 3)
- LIPE (lipase E, hormone sensitive type)
- PPP1R3A (protein phosphatase 1 regulatory subunit 3A)
- PNPLA2 (patatin like domain 2, triacylglycerol lipase)
- ESR1 (estrogen receptor 1)
- FGFR1 (fibroblast growth factor receptor 1)
- HRAS (HRas proto-oncogene, GTPase)
- NSMCE2 (NSE2 SUMO ligase component of SMC5/6 complex)
- CYP19A1 (cytochrome P450 family 19 subfamily A member 1)
- IGF1R (insulin like growth factor 1 receptor)
